# mmu-miR-92a-3p (part 1 of 2)

Organism: Mus musculus
Source: DIANA-TarBase v9

Targets supported by HITS-CLIP (3497):
Plcg2, Dnajc16, Mlst8, Rbms3, Pak2, Sfxn2, Trim65, Rbm47, Chic1, Hnrnpll, Atp10a, Kif18a, Swt1, Add3, Sgsm3, Orc5, Rfx1, Ncoa2, Plscr2, Naa50, Hexim1, Kif9, Kptn, Zfp944, AW146154,
Frrs1, Fkbp2, Ccr5, Stk3, Rrbp1, Gmpr, Nedd1, Angpt1, Rnf34, Ctss, Rfx5, Setx, Sema3a, Arid3a, Dnmbp, Ptafr, Slc4a8, Kxd1, Inmt, Tymp, Blm, Mtrr, Sf3b3, Tmed8, Ppard,
Pole2, Tiam2, Tacc2, Pex7, Map3k1, Cyp2c54, Ikzf4, Itga3, Ripk1, Ccr7, Nudt5, Papolg, Diaph1, Zfp790, Pnpo, Sec22a, Rhoq, Icos, Abhd4, Brd3, Itih1, Crybg3, Per1, Pam16l, Rbpms2,
Pef1, Cd300ld, Vwa8, Numb, Slc25a42, Chmp2b, Nfe2l2, Dop1b, Itpr1, Fryl, Serpina6, Parp4, Fam174a, Knl1, Spopl, Fam98a, Met, Zfp831, Phactr2, Cnot6l, Socs2, Mboat1, D5Ertd579e, Rpap1, Armcx4,
Ezh2, Reln, Slc35d3, Smg9, Zfp322a, Arid3b, Sys1, Xirp1, Ro60, 9930111J21Rik1, Ccdc80, Steep1, Lactb2, Slf1, Fhl2, St7l, Thap12, Clpb, Slc25a32, Sik3, Dpm1, Dpy19l4, Lzts2, Map3k20, Rdh10,
Snx30, Lyve1, Zdhhc5, Zbtb20, Gmnn, Svil, Pdia4, Zbtb37, Tut1, Cald1, Ric8b, Inpp5b, Zbtb6, Nxt2, Nup107, Creb5, Ncapg2, Afap1l1, Traf6, Pfkfb3, Arhgef11, C1qa, Tcf3, Tbx15, Dhx58,
Maml3, Tmem87a, Faim, Cenpf, Gfi1, Pmpcb, Osgin2, Il12rb2, Ldah, Gm21981, Dpys, Akr1c18, Sorbs2, Trim55, Ogn, 2700049A03Rik, Rnf111, Dlgap5, Zer1, Snapc5, Ptpn11, Naa10, Gatad2b, Mmp11, Plekhm2,
Imp3, Pex3, Slc16a2, Zfp275, Hdhd5, Ptgr2, Gatd1, R3hdm2, Gramd2b, Tbc1d5, Tbc1d17, Ddx11, Ptcd2, Lmo4, Manea, Utp15, Eloa, Pde3a, Zfp810, Zfp800, Slc25a25, Adamts6, Syngr2, Ddx55, Camk2n1,
Cdk5rap2, Clybl, Kdm4c, Exosc5, Bcl3, Cd27, Gprc5a, Hmgcs2, Tle3, Slc37a4, Tnfrsf1b, Papss2, Zc3h4, Zfp608, Scara5, Col3a1, Mosmo, Cd5, Nfam1, Sh3rf1, Armc1, Filip1l, Ctsc, Wnt5a, Ap4e1,
Enpp1, Trp53, Zfp407, Nptx1, Kbtbd4, Paqr9, Zcchc14, Klf4, Mical3, Ptpn22, Ecm1, Ctrb1, Abhd15, Col12a1, Hdhd2, Abtb1, Efnb1, Riok1, 1600014C10Rik, Gstm3, P3h1, Acacb, Obsl1, Rock1, Atp2b4,
Sdc2, Zfp770, Auh, Arid2, Hs2st1, 1110002E22Rik, Pitpnm2, Mtfr1, St3gal5, Ascc3, Reep3, Bcl2l2, Prdm16, Nr1d1, Retreg1, AW209491, Stk11ip, Tlr2, Rpa1, Fam133b, Sh3bp5, Asb15, Slain2, Gatb, Prr14l,
Hic2, Nt5c1a, Vash2, Plaat3, Fignl1, Slc31a2, Stx17, Srrt, Paqr3, Mras, Paip2b, Lipg, Chst13, Zfp788, Fgfrl1, Ccnd2, Tbc1d19, Ncoa1, Vav3, Prcp, Pirb, Slc35d1, Slc35a3, Ammecr1l, Pdgfc,
Lmod2, Plekhh2, Med31, Igsf5, Sorbs3, Kbtbd11, Ezr, Asxl2, Xaf1, Zbtb7b, Lpxn, Cfp, Cwf19l1, Prrx1, Zfp365, Pak1ip1, Sipa1l3, Cipc, Itgb7, Slx4, Amot, Pxdn, Csrp2, Cstf2t, Cobll1,
Pdhx, Poli, Aagab, Atp13a3, Tmem201, Casq2, Pdlim1, Med18, Mllt10, F830016B08Rik, Taf2, Smyd2, Grhl1, Mtmr12, Btg1, Washc5, Slc23a2, Ggact, Dyrk2, Cstf3, Gbp3, Phlda1, Flna, Prkg2, Zcchc2,
AW554918, Eif2ak2, Mt2, Dhx33, Stap1, Tceanc, Pcgf6, Pbld1, Supt7l, Nkiras1, Rdx, Cnot10, Mrpl18, Dntt, Arhgef18, Zfp12, Rin1, Samd4b, Slc38a10, Adss2, Pdgfa, Pcf11, Adam8, Ncoa3, Dcp2,
Nhlrc2, Etfb, Ctps1, Slc49a4, Lyst, Ndufaf1, Dtymk, Foxm1, Sik1, Azgp1, Tent5a, Spata6, Plxnc1, Rab43, Plrg1, Jrkl, Glrx, Lpar6, Zfyve21, Rbm45, Dmac2l, Tbc1d30, Tmbim1, Hapstr1, Igtp,
Wipf1, Mrpl13, Xpo6, Ugt2b35, Habp4, Trmt6, Ccdc102a, Npc1, Ccdc18, Ppp4r3a, Cblb, Sema6d, Zkscan8, Cacna1c, Cpne1, Dab2, Smu1, Foxa1, Tnfrsf11a, Pfkm, Gfm2, Vrk1, Upf2, Psmg2, Hps5,
Nup155, Cd300lg, Chpt1, Nherf1, Yif1b, Etfdh, Ccdc86, Irgm1, Gng12, Bckdhb, Pdcd6ip, Fancm, Wdr3, Tax1bp1, Ntn1, Mef2c, Zfp704, Ppm1d, Cd82, Slc25a46, Irf2bp1, Ugt2a3, Tcea2, Hectd3, Fam222b,
Tmem243, Garre1, Pcbd2, Ahr, Nudcd1, Vps54, Cdk19, Igfbp2, Tbck, Acox3, Slc37a2, Phtf2, Cherp, Asah1, Dip2a, L3mbtl3, Stat6, Nfyb, Rint1, Tstd2, Adam15, Tmem184b, Rnft1, Pdgfd, Chrm4,
Synpo, Myof, Plekha3, Orc3, Mapk1ip1l, Kmt2e, Axl, Gsap, Arl4c, Snx18, Copz2, Jmjd8, Acbd3, Sesn1, Zfp574, Lag3, Myo9b, Mccc2, Dusp11, Zfp994, Gli3, Pias2, Pals1, Zranb1, Pex13,
Tars1, Lhfpl2, Fam53c, Klf5, Dpy19l1, Cptp, Kcnk3, Glyat, Sap30l, Flnc, Pigo, Sfmbt1, Dcaf1, Gpr68, Nbn, Resf1, Tepsin, Tmem98, Mob1b, Apob, Nhp2, Akap7, Thoc1, Heyl, Hrh2,
Alkbh5, Fkbp11, Grn, Phrf1, Bambi, Kdm4b, Senp7, Fhl3, Tia1, Pprc1, Tmx3, Sh3d19, Stim1, Dhdds, Ifit3, Ddhd1, Klhl41, Clec4f, Miga1, Il4ra, Col4a1, Shmt1, Exoc6, Dclre1b, Taok3,
Shprh, Tet2, Fuca2, Wbp11, H3c7, Dennd5a, Ankrd52, Gabpa, Ogfod1, Gpsm2, Dhx16, Yap1, Usp8, Il17ra, Gck, Wipi2, Dtna, Slc16a10, Zfp236, Reps2, Amn1, Mt3, Ptger4, Gpt, Slc11a2,
Myh9, Pros1, Aqp7, Heatr5b, B3gnt5, Angel2, Rbbp8, Wdr44, Ptdss1, Slc2a2, Cnot2, Snupn, Cdh15, Dgke, Zfp930, Dcakd, Upp2, Ccny, Cbl, Igf2bp3, St6gal1, Ints8, Slc4a4, Mon1a, Cdca7l,
Kremen1, Parp16, Skil, C4bp, Slc12a7, S100a4, Med24, Itsn2, Ing3, Mtif2, Plekha2, Dennd6a, Rbm15, Slc9a1, Klhl20, Dock8, Sbno2, Abhd10, Nudt8, Lbr, Megf10, Stc2, Col6a2, Usp42, Cyp4v3,
Uros, Tcof1, Blzf1, Elk3, Fnip2, Idua, Atpaf1, Evi2, Il21, Gps2, Ctdspl2, Hs1bp3, Nusap1, Bub1, Adamtsl3, Usp40, Klf2, Lmna, Coq8a, Mtfmt, Ulk1, Plk4, Dpy19l3, Tubgcp5, Cep192,
Pnpla2, Slc17a3, Itih3, Zfp942, Kpna6, Gzma, Dnajb5, Socs3, Ercc6l, Rnmt, Csad, Inpp5a, Mta3, Fem1a, Spin4, Apobec3, Nfya, Fer, Slc41a1, Stambp, Ahdc1, Ch25h, Ostf1, Arfip2, Neil1,
Cse1l, Nr1h4, Ccsap, Asb5, Utp4, Arnt, Ncoa6, Gc, Polr3c, Tnfsf11, Lrrc8d, Kcnk13, Homez, Smarca2, Cnot4, Tmtc4, Plpp1, Hpf1, Acsl1, Medag, Abhd2, Agpat5, Pkp1, Zfp597, Afg3l2,
Bcl6, Lgals7, Il2ra, Pknox1, Tmem260, Gzmc, Zbed6, AK157302, Pold3, Lat2, Gtf3c2, Tcaim, Ptpn14, Odf2l, Ssr1, Cfh, Tmem179b, Smtn, Ghr, Akap1, Mmut, Gm20604, Acadvl, Haus2, Eml3,
Herc4, Cyp20a1, Bod1l, Zfp710, Tube1, Yipf4, Bloc1s6, Zw10, Tut4, Erbin, Zdhhc18, Ctcf, Adnp2, Cep76, Ifnar2, Zfp51, Ppp1r16b, Mtx2, Ncor2, Lrp1, Pkp2, Srpra, Gbp5, Gm49405, Prdm1,
Pole4, Btaf1, Amdhd1, Klhdc8a, Map3k12, Atxn1, Ptpn7, Rprd1b, Vwa5a, Cttnbp2nl, Pip5k1a, Zfp54, Sox8, Fbxo45, Igf1, Trim26, Igfbp3, Zfp182, Chmp1b, F5, Iqsec1, Hectd2, Rnf103, Klhl21, Unk,
Sulf1, Arid5b, Arid4a, Ssh2, Fbxw9, Cyth3, Plekhh1, Noazfp, Daxx, Myb, Tcaf2, Wdr45, Lamc1, Stk38, Nit2, Ptgs2, Eif4enif1, Smarcad1, Edrf1, Nol11, Dnmt3a, Znrf3, Chst14, Pla2g15, Tmem131,
Acap1, Acvrl1, Ang, Hspg2, Ndufaf4, Itgal, Maf1, Hccs, Synj2bp, Gpkow, Dhx32, Cyld, H3c2, Dscc1, Mtr, Zfp53, Zfp729b, Rpgrip1l, Mgarp, Man1a, Lrrc57, Kctd12, Adrb1, Med26, Prpf4b,
Armcx5, Abcg2, Vps13d, Dnajb14, Slc4a1ap, Tmem135, Ms4a7, Fam8a1, Irs1, Adamts2, Cenph, Sun1, Akr1c13, Zbtb41, Atg13, Wdr91, Dzip1, Fastkd3, Aldh3a2, BC005561, Ttc4, Pcna, Dck, Ppp3cc, Phf2,
Asb14, Zfp386, Ccn4, Ptch1, Ankib1, Gm49322, Zfp469, Asb6, Pi4kb, Pik3c2b, Prdm2, Jade1, Rsrc1, Vegfb, Otc, St3gal1, Ttc7b, P2ry10, Rab22a, Jmy, Erp44, Arl15, Cyp2c50, Melk, Zfp7,
Ankra2, Eif2b1, Sec24a, Kctd9, Zfp146, Itgb1bp2, Zcchc3, Alg11, Knstrn, Ppp1r3c, Map3k5, Aunip, Nudt16l1, Per2, Vcam1, Fzr1, Ripor1, Zfp263, Phactr4, Ndufaf7, Pou2f2, Zscan25, Rtf1, Zfp111, Tacc1,
Zfp276, Lactb, Nudt22, Dusp10, B3galnt2, Sdf2l1, Mad2l1, Srpx2, Dtd2, Zfp84, Spg7, Oxsr1, Acss3, Ifngr2, Plpp2, Dagla, Rwdd4a, Phlda3, Otud7b, Mpp1, Nemf, Art1, Cpsf4, Adamts4, Nus1,
Gimap8, Plcd1, Ap1s3, Lrrc40, Hyou1, Trip11, Flt4, Cox10, Elf2, Donson, Pole, Gpr65, Pkp4, Atxn1l, Il6ra, Zfp521, Zc3h7b, Parp11, Ptgds, Phf20l1, Slc27a2, Slf2, Dsg2, Zfp809, Cyb5r1,
Irf3, Mtx3, Eif5a2, Clk2, Snn, Zfta, Ppm1k, Brd10, Dsp, Obscn, Rab8a, Elf1, Wdr70, Fabp1, Lamb3, Cenpe, Vkorc1, Bmpr1a, Sumf1, Srebf1, Cpq, Pik3r1, Fga, Slc72a1, Ly6g2,
Las1l, Cdc5l, Rnf169, Mier3, Bcor, Dbt, Tmem68, Mrtfb, Stat1, Htr2b, P2rx4, AI987944, Lcorl, Cnot11, Mier1, Lrch2, L2hgdh, Cdc42se2, Pofut1, Eif2ak3, Senp3, Dnmt1, Pank4, Ahnak, Mmrn2,
Espn, Yeats2, Kmt5b, Crtc1, Lsr, Galnt10, Gm21972, Wipi1, Map10, Maskbp3, Gch1, Icmt, Dennd4a, Igf2r, Mylip, F13b, Rai1, Trappc11, Coq7, Lrig2, Dnajb1, Kcnq5, Ugp2, Nfkb2, Habp2,
Nsmaf, Orc2, Rell1, Ddx3y, Wdfy4, Usp36, Chchd4, Traip, Mybbp1a, Als2, Dbf4, Zfp827, Cnp, Mpv17, Ppargc1a, Gcdh, Tnni1, Fyb1, Klhl42, Ccnk, Gpr146, Col4a2, Ankhd1, Chmp7, Aldh9a1,
Irak1, Lrrc1, Ccdc88b, Pi4k2b, Zfp975, Nfkbiz, Asb1, Hells, Bsn, Ryr2, Pikfyve, Slamf6, Incenp, Rgs19, Apoa5, Synpo2l, Pias1, Mogs, Igfbp7, Pink1, Ypel2, Kng2, Chd7, Masp2, Capn15,
Pno1, Ccl22, Nr2c2, Wdr59, Ccdc85c, Myom2, Ube2g1, Frs2, Ranbp6, Aebp1, Zfp958, Zng1, Vhl, Fam13c, Timp2, Wdr12, Slc23a1, Zfp560, Med7, Rnf152, Tpmt, Inpp1, Fndc3a, Ndc80, Tvp23b,
Atp11c, Nid1, Zfp507, Eif2b4, Pik3cb, Gga3, Zbtb33, Mtss2, Spr, Dnajc21, Gosr2, Paxip1, Crkl, Lsm8, Rnf19b, Iqcb1, Dgkq, Dpyd, Sacs, Rnf44, Dysf, Gpbp1l1, Plxdc2, Zc3h12c, Nkiras2,
Gata3, Lats1, Supt4a, Egr2, Syne3, Rttn, Ell2, Ptcd3, Mtif3, Kif23, Tmc6, Il17rd, Zfand2a, AU040320, Foxq1, Ada, Asb2, Kdr, Ralgapa2, Mef2d, Ash1l, Jak2, Gpd2, Twf1, Kif3b,
Mtpap, Fam120b, Pdk1, Muc2, Ifi47, Zfp81, C4b, Napg, Tram1, Pigq, Abcb11, Pdk4, Kdelr3, Cybb, Ptpn2, Cxcl12, Frmd6, Itih5, Krt17, Eme2, Adam9, Nek6, Adgra3, Arsk, Cd6,
Nr4a1, Nipbl, Lair1, Tbk1, Cep41, Gm50388, Malt1, Pbxip1, Slc38a9, Fam168a, Exoc8, Map2k6, Pgam5, Map7, Eps8, Ryk, Ipo8, Nes, Myo1f, St3gal3, Tnfrsf4, Adgra2, Acy3, Cdyl, Cited2,
Enho, Srprb, Nek4, Arhgap30, Elac1, Mmp24os1, Bet1, Wwp2, Ralgps1, Mcee, 4921504E06Rik, Hbegf, Cramp1, Klhl15, Pramel12, Man1a2, Zfp623, Aco1, Ldb3, Elk1, Mapk14, Smyd3, Ppp1r3b, Ppp2r3a, Jmjd6,
Gpm6b, Zfp740, Ephb6, Mup3, Rasd1, Tent2, Lamb1, Arap2, Snx14, Pik3ap1, Rnf141, Fastk, Sgca, Zc4h2, Hgfac, Sufu, Nol8, Snx25, Pstpip2, Lpar5, Ccdc112, Pdgfrb, Lama4, Rlf, Musk,
Zmiz2, Atad5, Pip4p2, Slc35b3, Mysm1, Ddx20, Fbp1, Cyp3a11, Serpinb6b, Zfp160, Pgap4, Mbp, Mpdz, Cnep1r1, Pag1, Kdm3a, Peak1, Actn3, Sem1, Dazap2, Icam4, Desi2, Brpf1, Itgb8, Atg9a,
Adnp, Arhgap18, B3galt2, Sirt3, Ttc14, Prkdc, Gpr83, Sparcl1, Togaram1, Tm9sf1, Sdad1, Pcsk6, Gk5, Irf1, Pex16, Repin1, Akr1c14, Agpat3, Oplah, Sp1, Furin, Gbe1, Csf2rb2, Dnaja4, Phf6,
Hexa, Fam221a, Fpgt, Xiap, Pcgf5, Amer1, Zcchc8, Pomk, Kif26b, Dcun1d2, Cd200r1, Gbp7, Mtbp, Itgb2, Zxdc, Smad7, Txlnb, Ift81, Slc26a1, Slc19a2, Samtor, Rgs1, Hipk1, Rasl11b, Hilpda,
Rras, AI597479, Baz1a, Gne, Rexo1, Hmg20a, Socs6, Wls, Tob2, Iigp1, Pot1a, Trim30d, Dguok, Klrd1, Kif20a, Ppa2, Ints5, Gdf10, Rnf113a2, Suv39h2, Utp14b, Rmnd5a, Galnt7, Ncald, Dsc2,
Vps16, Nfx1, Snx29, Zkscan1, Colgalt1, Pxmp4, Mmp2, Crip1, Zfp395, Efna1, Gen1, Filip1, Tgfb3, Gfm1, Hook1, Slc38a7, Tat, Cd3d, Adm, Mtmr3, Acss1, Dok7, Slc45a4, Dsel, Nasp,
Col5a2, Trps1, Usp37, Pml, Lonrf1, Fam110c, Dph7, Cps1, Ncapg, Krabd3, Mex3b, Siah2, Htra1, Slc27a1, Sh3bp4, Apoc3, Cd28, Acat1, Gcc2, Slc39a9, Tdo2, Plekha8, Hivep3, Dis3, Cpt2,
Smad6, Cbll1, Cyp2s1, Limch1, Nt5e, Smad5, Rps6kc1, Cyp27a1, Dnajc1, Ccn2, Sntb1, G2e3, Tbce, Parg, Rfx3, Polk, Tgfbr2, Slc40a1, Exo1, Ggta1, Mgll, Urb1, Gnpat, Rbm12, Il1r1,
Secisbp2l, Kdm7a, Atf6, Ctnna1, Zfp937, Arhgef9, Helb, Atp13a1, Dnajc30, Dusp4, Nthl1, Ly75, Glul, Abat, Ect2, Tab3, Nup210, Mcu, Tipin, Mapk1ip1, Usp46, Gm6793, Capn7, Sfrp2, Gucd1,
Serpinf2, Pln, Thbd, Ibtk, Utp18, Smim15, Vps18, Map3k4, Rc3h1, Fam111a, Ddc, Hyal2, Hoxc11, Art2b, Pex6, Cytip, Wdr35, Pvr, Srsf7, Dido1, Tgif1, Trappc13, Cacnb2, Sncb, Pde4b,
Llgl1, Mxd1, Rab3ip, Loxl4, Siglec1, Cables2, Nfkbid, Rabepk, Mmgt1, Acadsb, Cd80, Clmn, Ptprk, Plcb4, Lcp1, Plekho2, Tfe3, Pwwp3a, Itch, Bhlhe41, Gnpda2, Mon2, Spag5, Taf4b, Ehhadh,
Nabp1, Anxa4, Anks1, Cnppd1, Nckap5l, Afm, Gm53012, Mms22l, Lmbrd1, Pigr, Elovl1, Cdkal1, Rnf115, Atp8b1, Clk4, Atf7ip, Vamp8, Nkrf, Phkg1, Ar, Il2rb, Dusp5, Nxn, Ythdc2, Rbm34,
Cux1, Dnajb9, Nme7, Aldh1a7, Bmal1, Plg, Zfp945, C1galt1, Exd2, Arhgap24, Ppm1e, Psmb9, Mafb, Dhrs3, Abhd5, Oma1, H2-Q6, Syf2, Mocos, Map4k5, Tmem19, Gpr171, Palld, Epc2, Zfp287,
Asb8, Slc30a7, Mettl9, Myo18b, Golgb1, Serpina3k, Gm10053, Vps28, Zfp280c, Egr3, Fgd5, Gabpb1, Usb1, Traf3, Cyba, Cert1, Ints4, Faah, Nek1, Ak4, Tmcc3, Myo1e, Sema6a, Eno3, Otulinl,
Pdp2, Kif1c, Clec2i, Ptpn4, Casp4, Tln2, Pygo1, Aass, Alb, Phldb1, Glod4, Slc25a26, Adgrg1, Cmtm6, Aldh1a1, Csf1r, Glce, Nfatc3, Zhx3, Rassf5, Islr, Enpp4, Adcy7, Dus3l, Mrrf,
Lrig1, Snrpa1, Adar, Mtcl2, Tzmp1, Ltbp3, Nnt, Ostm1, Tbxa2r, Zfp39, Zzz3, Krcc1, Pnisr, Ltbp1, Slc7a3, Sec23ip, Epas1, Cnot12, Impa1, Ccnj, Trmt1l, Sos2, Cd52, Clec16a, Bclaf3,
Pex12, Cul1, Slc6a9, Asl, Mospd2, Sec14l2, Sema4c, Cyp3a13, Rpa2, Cyp2d22, Eef1akmt2, Ddx52, Lemd3, Slamf9, Dhx40, Zbtb7a, Gpr174, Ap5m1, Psd4, Sorl1, Scml4, Nrip1, Stil, Myo18a, Ube2w,
Tmem170b, Sumf2, Egln1, Rab2b, Prodh, Polr2i, Zfp235, Lurap1l, Jcad, Syap1, Mob2, Lig3, Ubxn2b, Tmem167b, Rad54l2, Washc4, Serpina1c, Fbxo3, Arhgap20, Prag1, Prrg1, Ankrd10, Ccdc93, Wasl, Fgf2,
Hrg, Gbp4, Plin2, Plekhm1, Uprt, Cxxc5, Kdm5a, Klhl31, Mppe1, Lims2, Egln3, Ubash3a, Ift38, Saa1, Nuf2, Tfdp2, Siral2, Ino80, Rnf128, Rab3gap1, Tmem167, Magi3, Pon2, Bphl, Cacna1s,
Pigc, Rfng, Tmem119, Naa16, Dennd4b, Ttc9, Slco2b1, Nat10, Poglut2, Pim2, Pgrmc2, Pygl, Cyp7b1, Ero1a, Iqschfp, Atpaf2, Fbxo33, Mpeg1, Tasor2, Pdcd6, Slc25a30, Mgrn1, Rpp14, Il13ra1, Nlrp1b,
Zkscan17, Vrk2, Mtmr10, Fbxo8, Ddr2, Letmd1, Myo1g, Specc1, Gmeb1, Lama2, Pkd2, Trim39, Med29, Ercc3, Pxn, Smpd3, Ube2f, Abcb8, Baiap2, Ccdc88c, Tatdn2, Dnttip1, Zfp385a, Epb41l5, Stim2,
Arid1b, Zfx, Mrc1, Hgd, Pepd, Atp7a, Mgat3, Nol3, Ifit2, Noc2l, Trim8, Adrb2, Nectin2, Tpp1, Maml2, Atat1, Cndp2, Cdc73, Ago3, Tmem182, Prdm10, Neb, Vgll3, Gsta3, Tlr4,
Zfp148, Chst11, Dram1, Vamp3, Stag2, Slco3a1, Plpp3, Qki, Cdc34b, Agap2, Senp2, B4gat1, Fam234a, Tmem94, Zmat3, Haao, Rad51, Stk17b, Akap13, Acvr1, Runx2, Nsun4, Sobp, Cacul1, Sidt2,
Otog, Dnase2a, Zmym5, Ccdc12, Tgfbi, Cyp2d9, Ctnna3, Rnf145, Atp9b, Nemp1, Decr1, Abhd3, Harbi1, Gamt, Chrm2, Lamb2, Selenbp2, B630019K06Rik, Hcfc2, Thbs1, Satb2, Ugt2b34, Wipf2, Zfp729a, Scmh1,
Plekhg1, Rnaseh2b, Dffb, Trim59, Bcl11a, Adprhl1, Prkaa1, Rfc3, Ambp, Col18a1, Tap1, Tmem50b, Omd, Tmem161b, Wdr83os, Pcmtd1, Eif4e3, Sec24b, F7, Zfand6, Slc38a4, Kcnk5, Pcdh19, Pcnx1, Fmo1,
Xrn1, Zfp518a, Tspan6, Me2, Abca1, Plcl2, Irx3, Syde2, Ttc17, Trappc12, Usp25, Cdkl5, Septin2, Commd10, Lgalsl, Hnrnph3, Prrc1, Haus8, Tead1, Nfib, Cyp2c68, Zfp961, Zfp62, Mgat2, Nlrc5,
Pdcd11, Ier3ip1, Cep350, Zfp87, Uba5, Dip2b, Usf3, Cenpl, Ptgr3, Gm7072, 2210408I21Rik, Tmem265, Loxl2, Slc39a10, Sypl1, Ccnl1, Ppp2r5e, Trmt10a, Kif2c, Cep104, Ptpn21, Angptl2, Ern1, Slc67a2, Gas1,
Bnip2, Gimap9, Rps6ka4, Tmem248, Celf1, Nfia, Wdr33, Tspan8, Acvr2a, Tcp11l2, Ift172, Pcx, Ddx60, Zfp329, Kcnj2, Lnx2, Axin1, Derl2, Metrnl, Brd1, Tmem39a, Zbtb10, Erap1, Inip, Slk,
Itpr2, Phlpp1, Mctp2, Mideas, 4930523C07Rik, Flvcr1, Zc3h6, Entrep3, Tnrc6b, Wasf2, Gnb5, Irak3, Mmp14, Rasgef1b, Mcfd2, Zfp451, Sema3e, Elk4, Aqp5, Slc7a2, Golph3l, Man2c1, Clic5, Timm44, Socs5,
Dcaf10, Mitf, Jun, Kdm5c, Rorc, Zfp655, Trabd2b, Ambra1, Rspry1, Rfc2, Mecp2, Lyar, Irgm2, Zfp667, Ice1, Rnf168, Zfp260, Mta2, Aaas, Myog, Jazf1, Sdc1, Klhl30, Prep, Crat,
Sec16a, Tada1, Cep63, Coq5, Arhgap45, Lrrcc1, Llgl2, Slx4ip, Gm20503, Cab39l, Tgfbr1, Sept2, Hdgfl3, Atg14, Abcc1, Clk3, Ankrd24, Chst12, Cyp1a2, Crem, Uckl1, Flrt2, Kcnq4, Otud1, Ap5b1,
Dlc1, Snx33, Zcchc24, Hykk, Dipk1a, Afg1l, Poglut1, Ppp1r13l, Hmbs, Myl1, Pdcl, Aldh5a1, Heatr3, Fat1, Dlg3, Pigx, Fxyd5, Ttn, 4930453N24Rik, Sgcg, F3, N4bp2, Tnfrsf18, Sesn3, Cmtm3,
Soat1, Nxt1, Gpr155, Clpx, Srek1, Zfp280b, Cdc37l1, Tmem161a, Adck1, Cers5, Arl11, Prr14, Cd300lb, Pdk2, Isyna1, Mical2, Hps3, Plxna1, Slfn2, Itih2, Rnasel, Kansl1, Kntc1, Inhca, Ippk,
Gcat, Dusp1, Kbtbd2, Rgs10, Esr1, Nkap, Bdnf, Tent5c, Gata6, Ndst1, Chic2, Itk, Plau, Slc10a7, Dus2, Sphk2, Gtpbp4, Ehd4, Hp, Nipa2, Itm2a, Bgn, 3425401B19Rik, Zdhhc3, H2-Q10,
Sepsecs, Tmc8, Yes1, Ttc39c, Bud13, Inpp4b, Zmat2, Kat2b, Cmtm4, Mdc1, Slco1a4, Galc, Ska2, Pgam2, Setdb1, Pkhd1l1, Kyat1, Gtpbp1, Map4k2, Med12l, Ces1d, Zkscan3, Peli3, Bcl11b, Tpra1,
Mybl1, Stap2, Acad11, Luzp1, Pip4k2a, Mrpl1, Postn, Rnf8, Tspan14, Myom1, B4galt1, Ppp1r13b, Tlnrd1, Fkrp, Ivd, Ark2n, Osbp, Il1rap, Cd48, Abca5, Fam3c, Eng, Dipk2a, Sec24d, Tsc22d2,
Gpam, F2rl1, Fbxl5, Dag1, Vav2, Chchd5, Maf, Gnmt, P2ry10b, Ech1, Uri1, Polh, Ppp1r12a, Hmg20b, Iqgap2, Gm5148, Bcl7a, Mindy2, Nol9, Asah2, Klk8, Nek7, Gpx8, Foxn2, Zrsr1,
Tjp2, Crebl2, Hsf2, Nup205, Zdhhc20, Tgfb1, Asb11, Cdsn, Esrp2, Gimap4, Pds5b, Rapgef2, Zfp346, Golt1b, B3gnt2, Slc35a2, Skida1, Arhgef10l, Arhgap26, Med15, Hpd, Eed, Kansl3, Peli2, Dus1l,
Usp45, Zfp367, Mast4, Jade2, Bkgd, Nol12, Gtf2e1, Tor1aip1, Hmgn3, Prmt9, Sall1, C1s1, Fkbp5, Lpar4, Fam20c, Tob1, Castor2, Mtm1, Klhl3, Ppp1r3f, Acer3, Apbb1ip, Rcan1, E2f5, Rab3il1,
Chm, Amy1, Gsn, Aqp8, Tbc1d15, Hycc2, Wwc2, Bach2, Mrps31, Epm2a, Rgs2, Abl2, Myo1d, Coq6, Ubp1, Wdr20, Fam98b, Inpp5k, Selenoi, Dennd11, Iqgap1, Fibp, Dbp, Niban2, Sertad2,
Tm4sf4, Tspyl2, Fhod3, Plekhm3, Chst3, Fgg, Zrsr2, Rrm2b, Scaf8, Myh1, Nox4, Camk1d, Rab27a, Mbip, Micu2, Zbtb2, Ddx19b, Epb41l2, Sp100, S1pr2, Foxj3, Fmnl1, Sh3bp2, Zbtb11, Lzic,
Adamts5, Ddx47, Cp, Tap2, Trio, Zfyve27, Nfrkb, Hdac4, Akr1c20, Map2k5, Mgat5, Notch1, Cav1, Cavin2, Ikzf1, Cyth1, Gcnt4, Ly6a, Tmem229a, H2-Q7, Mbnl2, Dimt1, Grap2, Nsmce4a, Tgm2,
Scaf11, Mbnl1, Emc7, Emc8, Tmem204, Sec22c, Atl2, Cemip2, Tgoln1, Mxra7, Mis12, Ubr2, Cast, Lonrf3, Rnf40, Dock10, Des, Snap23, Prmt7, Pank1, Gpr183, Drp2, Srxn1, Kcnb1, Zfp759,
Cpped1, Abca8b, Mrpl9, Bcorl1, Tns2, Herc3, Il2rg, Czib, Uts2r, Rassf2, Hadhb, Nr4a2, Lipe, Elmo3, Slc25a13, Rhod, Iars2, Cdh13, H4c11, Flt1, Mia2, Rigi, Speg, Zdhhc21, Hif3a,
Wapl, Itpripl2, 2310061I04Rik, Hsdl2, Wnt9b, Flcn, Slc35a5, Lonp1, Gclc, Tmem176b, Myo10, Atf7, Snip1, Pttg1, Nr4a3, Exosc3, Atf1, Shroom4, Sell, Ino80d, Zbtb38, Tanc1, Asph, Mfap5, Tmem150a,
Slc31a1, Zzef1, Rnh1, Smpdl3a, Elmod2, Slco1a1, Arhgap42, Lrrc8b, Tcf7, Rras2, Klf15, Arrdc4, Alg10, Ccnd3, Kbtbd8, Uty, Prex2, AI182371, Pus10, Papss1, Abtb3, Mau2, Pals2, Ppif, Fbxo32,
Smim13, Gstz1, Sirt6, Cdt1, Elf4, Rab3gap2, Myoz2, Tnnt3, Tfip11, Mdfic, Uba6, Ttpal, C1galt1c1, Rgma, 1110059G10Rik, Tmem60, Tollip, Fam135a, Rchy1, Supt20, Ralgps2, Tsku, Zfp652, Calhm2, Npat,
Ss18l1, Zfp40, Cdr2l, N4bp3, Gtf2h1, Rev1, Cd84, Kansl1l, Mios, Rai14, Fancd2, Mybph, Bcar1, Hspa13, Acbd5, C8b, G6pc1, Plekhg3, Ctsf, Niban1, Zfhx4, Stard13, Crybg1, Helz, Neurl1b,
Pogz, Skor1, Gmcl1, Pitpnc1, Skic3, Arid5a, Tmem109, Zfp708, Fam114a2, Tmem184c, Plxna2, Xpo5, Asap2, Col5a1, Smn1, Sgk3, Slc35e2, Lrrc10, Sox4, Agxt2, Hnf4a, Gucy1a1, Alkbh4, Ptger2, Pars2,
Fbxo22, Vps35l, Upf3b, Cdc42ep2, Skap1, Npc2, 4930503L19Rik, Birc3, Mcm3, Rhpn2, Mrpl58, Slc4a7, Mgam, Zkscan5, Fbxl4, Sgpp1, Gpihbp1, AC115631.1, Vsir, Ift80, Psme3ip1, Exph5, E2f2, Diaph2, Zfp26,
Col1a1, Fancf, Sigirr, Wbp1l, Sertad3, Oas1c, Dtx3l, Med23, Ryr1, Aamdc, Orc6, Fbln2, Tbc1d31, Dixdc1, Gpd1, Tns3, Pmepa1, Igfals, Mfhas1, Pgm3, Pex14, Lgals9, Irf2, Sulf2, Ints6,
Lrch4, Phaf1, Zfp503, Nod1, Brix1, Tgfbr3, Rac2, Sptb, Smpd4, Dcaf11, Acsm3, Krt14, Abracl, Lpl, Prdm15, Tmtc3, Bak1, Nt5m, Slc29a3, Mtf1, Chrng, Ikbkg, Fam76b, Skp2, Grpel2,
Tomm34, Pcdhgc3, Cdkn2c, Rfc5, Sdc4, Pik3ca, Nfkb1, Gulp1, Bcar3, Zbtb7c, G3bp1, Thada, Zfp948, Ak3, Zc3hav1l, Trim33, Fzd1, Usp21, Aifm2, Creg1, Ppm1f, Gpn1, Bloc1s4, Map9, Dgka,
Hspa12b, Fam114a1, Selenoo, Gmeb2, Cyp4a14, Selp, Cbs, Aldh7a1, Cebpa, Gart, Pik3c2a, Nrp2, Fli1, Tmed5, Pik3r4, Snrnp40, Stat4, Rin2, Fastkd2, Stx11, Coq9, Zfp280d, Itga4, Atrn, Alpk3,
Abtb2, Insr, Ncf1, Celf2, Aig1, Lap3, Copg2, Ank, Rptor, Ppil4, Cd3g, Cxcr4, Cilk1, Golga3, Tapt1, Cmya5, Ikbke, Trp53inp1, Taf4, Bicra, Ripor2, Arhgap15, Pzp2, Zfp251, Mbnl3,
Yipf5, Fbn1, Creb1, Usp16, Cep55, Col6a3, Suclg1, Coa7, Smim10l1, Xpnpep3, Fbxo48, Noct, Chd6, Gramd1b, Zscan21, Dio2, Senp1, C9orf72, Dtx2, Lrrk2, Zfp46, Thumpd3, Arhgap10, Fam241a, Enox2,
Emc6, Fbxo28, Nudt9, Fsd2, Gtf3c3, Mastl, Plscr1, Tcf7l2, Uox, Appl2, Ppfibp1, Tnfrsf10b, Taf9b, Gm527, Prpf39, Cpsf1, B4galt6, Desi1, Nfatc2, Coq8b, Ppip5k1, Glmp, Atxn7l3, Eya3, Lats2,
Rgn, Hivep2, Hand2, Gas2l3, Styxl2, Gab2, Slc10a2, Ifngr1, Apaf1, Ints14, Tmem250, Sele, Rbpj, Ms4a4b, Nqo1, Ascc2, Zfp335, Mthfd2, Krit1, H2aj, Ift20, Dcxr, Tmcc1, Pde4d, Ski,
Masp1, Alpk2, Xdh, Btbd10, Zbtb44, Casd1, Corin, Rnf216, Ints6l, Hps1, Rsad2, Ctla2a, Nhsl1, Zcchc9, Fbxo38, Yif1a, Ca14, Btbd8, Slc33a1, Golga1, Etnk2, Pigt, Csrnp1, Adipor2, Ccnt1,
Rad18, Mllt3, Mbd1, Bcap29, Hdac10, Inhba, Snap29, Med17, Rnase4, Nudcd3, Arhgap4, Slc7a6, Prpf6, Perp, Zfhx3, Dpp4, Tmem209, Adck2, Tns4, Ackr5, Actc1, Fancc, Mbd6, Stx16, Abcd3,
Fgfr1, Cfi, Ate1, Foxo3, Tnc, Smurf1, Ufd1, Kcnn4, Gys2, Lrif1, Zfp120, Stk38l, Patz1, Rab23, Polr3gl, Thap4, Taf5, Tarbp1, Gid4, Ube2c, Zbtb16, Elavl1, Stradb, Usp38, Ufsp2,
Tex10, Cyp2c70, Mon1b, Gm49776, Ganc, Socs4, Zfp808, Efhd2, Kcnh2, Pura, Mfsd11, Cd36, Ikbip, Tmem47, Rcbtb2, Plscr3, Akap10, St8sia6, Adgre5, Atp23, Fndc3b, Ckm, Ptgfrn, Tbx20, Mims1,
Cluh, Dse, Zfp882, Abcb7, Igf1r, Dio1, Nav2, Zfp180, Acsl5, Casp6, Nadk2, Dyrk1a, Hpgd, Tmem127, Usp24, Taco1, Kctd18, Atg3, Rora, Nfic, Lin54, Gadd45g, Cxcl10, Ccs, Plagl2,
Setbp1, Prkab1, Mms19, Smc6, Ston1, Rcor1, Ift70b, Aftph, Rmi2, Tnrc6c, Slamf7, Pck1, Zfp763, Ier2, Heatr6, Mal2, Map3k15, Six4, Fdx2, Cip2a, Rsf1, Tex2, Klhl28, Helz2, Arf2,
Zfp606, D2hgdh, Susd6, Pttg1ip, Entpd5, Tut7, P2ry4, Zfyve9, Micall1, Mdp1, Coq10b, Tmem106b, Ubald2, Rictor, Cflar, Dennd4c, M6pr, Mybpc3, Zfp9, Map3k2, Erlin1, Nt5c2, Dnajc3, Aars2, Patj,
Abcg8, Spart, Stard7, Bbx, Chdh, Lonp2, Clp1, Zfp217, Abcc3, Plin3, Qsox1, Vps26c, Gm42715, Tnip2, Spata24, Slc16a1, Ano6, Mccc1, Slc26a2, Slc30a1, Ntn4, Tshz1, Mdm2, Zeb2, Clcf1,
Ccdc167, Mob3a, Gucy1a2, Fgd6, Zfp949, Tspan2, Samhd1, Abhd17c, Psen2, Stab2, Zfp787, Arhgef25, Gzmb, H2-Ob, Mapkbp1, Ninj1, Snx24, Casz1, Rnf19a, Agfg2, Nup50, Tada3, Mlxipl, Cenpq, Tra2a,
Rab24, Fasl, Lrrfip1, Mospd3, Tfdp1, Cul5, Krt8, Foxred1, Ier3, Zap70, Phldb2, Lrat, Ugt3a1, Keap1, Bpnt1, Guf1, Wdr48, Plxnb1, Gabpb2, Cmtr1, Dock9, Fbxo30, Galk1, Prkab2, Nfix,
Ccdc71l, Irak4, Pde7a, Atxn7, Gpcpd1, Myh7b, Unc45b, Zc3h13, Abcf3, Ddx42, Slc39a3, Mxra8, Jph2, Wwp1, Rnf180, Hspb7, Srcap, Xpo7, Gprin3, Atmin, Rasa2, Tns1, Timp3, Popdc1, Cercam,
Synj2, Zfp758, Amacr, Arl6ip6, Sfmbt2, 1810055G02Rik, Evi5, Pnrc2, Alg8, Tmem126b, Hipk3, Rhobtb1, Rps6ka5, Spg21, Zfp781a, Pold2, Ctbp2, Smcr8, Pcyt1a, Lrrc2, Crtc3, Smndc1, Gpr34, Gbp2, Stard9,
Zfp143, Snx9, Plcxd2, Ikzf5, Prpf18, Actr8, Tep1, Irf6, Lias, Parp9, Sik2, Mtor, Mctp1, Insig2, Gtf2a2, Chrnd, Tmem64, Sephs2, Crim1, Zfyve16, Dmd, Rbm22, Tnfaip3, Ezh1, Osbpl5,
Pakap, Med13l, Arid1a, Rbm24, Spidr, Mfap3, Zmym1, Nin, Sgms2, C6, Smad3, Ttyh3, Btbd7, Acbd4, Ints7, Pla2g4a, Cspg4, Serpina1a, Emp1, Gon7, Dgat2, Nhs, Glcci1, Cyp2c29, Usp12,
Tsc1, Kcna3, Nr1d2, Pdxk, Parm1, Rap2b, Gatad2a, Fhip1a, Leprot, Nr2c1, Exoc6b, Sgms1, Exosc9, Mief1, Matk, Ulk3, Lhfpl6, Zfp41, Unc45a, Ppp1r3a, B3galt6, Szt2, Prkcq, Frem2, Ccdc141,
Lrr1, Nck2, Slc16a3, Lipa, Pkd1, Zhx1, Tbl1xr1, Piga, Slc29a2, Tab2, Adk, Crot, Crebrf, Cpsf7, Adck5, Gm45062, Osbpl2, Ubtf, Ptprb, Uso1, Slfn5, Lratd2, Prf1, Sdhaf2, Dnal1,
Chmp6, Rel, Taf3, Cfap97, Casp8ap2, Ctsw, Rfc4, Mypn, Mfsd2a, Etaa1, Itga5, Zfp609, Plod1, Brwd3, Vcan, Bcl7b, Sult1d1, Nt5dc3, Chsy1, Narf, Metrn, Nab2, Coasy, Meak7, Slc25a23,
Racgap1, Srek1ip1, Foxj2, Gm45871, Cpeb3, Irf5, Fktn, Xirp2, Atp1a2, Pcgf3, Pomt2, Cep85l, Aox3, Aqp9, Ccnc, Manba, Klf11, Ints2, Tdrd7, Fam117b, Nacc1, Fhip1b, Gmppb, Psmf1, Myod1,
Rnpepl1, Lrrfip2, Iws1, Vezf1, Zc3h18, Nudt7, Fzd7, Npnt, Lmln, Fos, Rpe, Cdon, Ttc9c, Eva1b, H2-K1, Senp5, Stam2, Slc9a3, Gm57852, Bcr, Pik3c3, Tmt1b, Ndrg2, Klhl24, Pfkfb1,
Igsf1, Plxnb2, Fyco1, Abcc2, Pdxdc1, Leo1, Btla, Naa30, Kcnd2, Fkbp10, Rb1, Meis1, Cggbp1, Rnf150, Gse1, Idh2, Lrrc8c, Plod2, Aif1l, Mfsd6, Adcy6, Zfp974, Gkap1, Mynn, Myh4
